GO term: retina development in camera-type eye
Species: Xenopus laevis
Database: Gene Ontology annotations
Description: The process whose specific outcome is the progression of the retina over time, from its formation to the mature structure. The retina is the innermost layer or coating at the back of the eyeball, which is sensitive to light and in which the optic nerve terminates.
Identifier: GO:0060041
Synonyms: retina development in camera-style eye
Parent terms: is a animal gross anatomical part developmental process; part of camera-type eye development
Child terms with annotated genes: neural retina development (8); retina morphogenesis in camera-type eye (7); retina vasculature development in camera-type eye (1)
Aspect: biological process
Evidence codes: IEA electronic annotation

Genes annotated directly (3):
- dclk1.S (doublecortin like kinase 1 S homeolog): acts upstream of or within, IEA
- dcx.L (doublecortin L homeolog): acts upstream of or within, IEA
- dcx.S (doublecortin S homeolog): acts upstream of or within, IEA

Further genes annotated to more specific terms (11):
- foxn4.S (forkhead box N4 S homeolog)
- atoh7.L (atonal bHLH transcription factor 7 L homeolog)
- lhx1.L (LIM homeobox 1 L homeolog)
- ctnnb1.S (catenin beta 1 S homeolog)
- neurod4.L (neuronal differentiation 4 L homeolog)
- vsx1.L (visual system homeobox 1 L homeolog)
- hes2.L (hes family bHLH transcription factor 2 L homeolog)
- atoh7.S (atonal bHLH transcription factor 7 S homeolog)
- prox1.L (prospero homeobox 1 L homeolog)
- nde1.S (nudE neurodevelopment protein 1 S homeolog)
- fzd4.S (frizzled class receptor 4 S homeolog)
